# plant (part 1 of 2)

Organism: Homo sapiens
Source: Harmonizome dataset TISSUES Text-mining Tissue Protein Expression Evidence Scores
Set type: tissue
Association: protein-tissue associations from automated text-mining of biomedical literature
Measurement: association by text-mining

Any of a kingdom (Plantae) of living things typically lacking locomotive movement or obvious nervous or sensory organs and possessing cellulose cell walls. (BRENDA Tissue and Enzyme Source Ontology, BTO_0001481)

Genes (6746):
MGAM GUSB TAC1 CAT DNAH8 TPM1 CALCA SOD2 ATN1 INS ALPP ALB ALPL ALPG TH PCK2 PCK1 ACHE DECR1 NPY NPS PFN4 PFN2 FN1 PFN1
MAPT CDSN MYB TTN NGF CALM1 CALM2 CALM3 GSR GLUL SST CHAT CSN1S1 ACP3 GSTA2 GSTA4 GSTA1 GSTA3 BOLL MDH1 KLK3 MATK LOX MDH2 AFP
DMD GFAP ZNF346 TRPV1 F2 BGLAP RAD51 DBH GPX1 GPX4 GPX5 CD34 GAL CRP GSN CS SYP CCK VIP AGPS CD4 CASP3 PPAN ENO2 CD68
TNF SMUG1 PCNA LYZ CALB2 TP53 GOT1 MANBA TYR PVALB GOT2 CALD1 SPX PRODH BFSP2 FTH1 FOS NEB FTL CALB1 NOTCH1 POMC TGFB1 BMP2 CD79A
FMN1 ACE ESR1 BCHE ERBB2 AKT1 MMP9 TSPO GLB1 MYBPC1 PTGS2 KNG1 YME1L1 MMP2 SLK ALDH18A1 DES TNNT2 SEPTIN5 PYGM PYGL PYGB GNRH1 IGF1 BDNF
TARBP2 BAX TG TXN GAPDH RBBP9 HAO2 HAO1 NDUFAB1 SPP1 MB DSPP IL1B PDYN FGF2 HPGDS PTH NTS GGT1 ITGA2 SCP2 HBA2 RNASEH2A PFKM CTSC
KRT7 IDH2 RPS16 NF1 IL6 MYH6 ADH1A PAPSS1 VCL MYLK HBA1 HSPA4 FBP1 DICER1 PLAT MARCHF7 UGP2 MBP APOE CBS NCAM1 ATP4A ATP12A GCG GDNF
F8 LRBA H3-7 HK1 H3-3B H3-3A VEGFA BAG2 GAST LAP3 CRH KLK15 G6PD TNC GLDC PPA1 MAP2 SKAP2 TUBA1A MMD HMGA2 PKM LEP RUNX2 JUN
ICAM1 TSC2 MPO GRP NOS3 DNM2 NES NEFM SPARC MYOD1 APOLD1 NEFH TRH GAP43 GGPS1 CDKN2A PPIG BCS1L NGFR APOB SNRK HMOX1 TF PPY NTF3
PKLR COG2 CCND1 COX6CP4 MIP DCN VWF GAD2 DNTT MGP HMGA1 CD44 AKR1B1 CYP3A4 CNR1 LSM4 MYOG IBSP ELN NAA15 MRS2 CXADR PGR ATP11A ACTG1
CDH1 SP7 EEF1A1 DNAJC22 APP EGFR TRIM37 HMGCR SLC18A3 MAP4 NDC1 CHGA PON1 TACR1 GGT2P MUC5B HSP90AA1 HACL2 TTR HRC VIM PAOX EDA ODC1 SP6
MSTN PPARG ACO1 SERPINB6 FSCN1 KDELR1 KRT8 LARS1 MGAT4C NANOG MNX1 KLHL27 GSTM1 PTGDR HRAS FBLL1 ADCYAP1 ASNS BMP4 PPP3R1 CST4 BRIX1 TRPA1 FGF1 LGALS3
ACE2 RAD52 SEPTIN7 HSPD1 PARP1 PRKN LGALS1 RICTOR MMP1 FDPS GLA PHF1 BAG1 MYL12A ALLC TNNI3 ANXA5 ACTB ACSL1 PNMT RNASE3 FDFT1 TOP1 CRYAB MTOR
FLNA ABCG5 ACO2 NPR1 NOC2L F3 NFYB CLEC3A GPI MYO5A VCAM1 HCRT RYR1 KRT20 PDSS1 CA4 CLEC2B RDH11 PLS1 PLG ME1 CYP2B6 COLQ TIMP1 PRTN3
ALK IGHV3-30 MASP1 CRYAA AR CLEC10A GFER GABBR1 PMP22 SLC17A6 MYBPC2 LTF B3GAT1 GSTP1 ZFPM1 COL18A1 CYCS NLRX1 AMACR GPC3 AMD1 BMP7 MAG ACTA1 H2AC20
H2AC18 H2AC19 EMG1 CTSB TERF1 POTEI MYBPC3 ABI3 GALP KRT5 CYP1A1 CCL2 SRM KRAS CASP9 ARPP21 TPI1 CHRM2 ERVW-1 ACAN SCN10A CDIPT OPRM1 PRRC2A NIN
AOX1 GJA1 MT-ATP8 CRYGS KIN LAX1 COPS2 IGSF9 PDGFB AVP CTSA ACT SIGLEC10 TRPC4AP ETFA EFS FBN1 CHMP2A PTGS1 EEF1A1P6 PAX7 POTEF CRYGD INA IL2
MS4A2 SCN8A IRF6 RPS19 SRCIN1 NADK PIK3C2A PNLIP ABCG8 CHIA AGO1 REN SMR3B CALR IDH1 ADH5 MACF1 ACTG2 SLC17A7 RPS3 CDH2 PIGY CRLF1 PPP3R2 CA2
SLC15A4 AIF1 GJB6 CYP1A2 P2RX3 SERPINA4 CASP8 FUT4 CA1 TEF RET IAPP CLPP MPZ CDC42 TARS1 POLI MN1 PHLPP1 KRT18 SRC MED16 ABCB1 MASP2 RBFOX3
SARS1 RNASET2 CD46 SEBOX LRP5 PPP1R17 MTR FBXO17 PABPN1 PDPN MCM8 ANK1 ITGAM CA3 CTSL SDF4 LBR MPG CRYZ ESR2 GAN CTSD FBXO32 FBL IVD
PTPA BGN ME3 UTRN NT5E FOXL2 AQP4 VIPR1 FGD1 DSP THY1 B2M POR TRDN KRT14 NOS2 APOA1 PPP1R12A GLS MMP3 DHPS KRT19 FLG TGM1 ZKSCAN7
BCL2L1 USP9X TSC1 MARS1 CP WNT10A DAG1 GJA8 IL1A PRNP TENT4A STAT3 DDX19B RHO SLC35A2 COMT GLS2 PLA2G1B KMT2A BIRC5 GUCY2C FDXR HTR1A FASN AHR
ELANE IARS1 NFKBIA NRAS GSTM2 TMBIM6 TMPRSS11D ACTA2 MYOM2 TRPM8 PORCN CASD1 KIR2DL3 CYB5A COL1A1 ALOX5 NDUFB8 ACCS ADH4 NQO1 TPM2 GHRL MYH2 SPEG NKX2-1
BANF1 FANCD2 LGMN CDKN1A VCAN PTMS DAND5 PIF1 HTR3A MUSTN1 ARAF MLX TMOD1 PGK1 TIMP2 SCD ACKR1 ADH1B FSCN2 ARHGAP21 ECD NME2 EDN1 PRKAR1A MTM1
RAPGEF1 G6PC1 SRMS TMOD4 COL1A2 LGALS4 IFT122 FSCN3 DDB1 CHRNA4 CST7 BCR CYP2E1 PTPRC PER1 SOX9 FLT1 SERPINC1 RNASE1 HAS1 SOS2 CDK1 EIF5A PHF6 LUM
PYCR1 ZHX2 CDK5 NR3C1 CXCL8 CARD17P SHMT1 ST8SIA2 BAK1 CTSS SCN3A TFRC RB1 TECTA H4C3 H4C2 H4C1 H4C6 H4C5 H4C4 H4C12 H4C11 H4C9 H4C8 ADA
H4C15 H4C14 TLR4 SLC2A1 H4C13 TOX H4C16 PENK SUMF2 DNASE1 VASP RAC3 RAC1 TPM3 DPP4 MMUT MMP7 IVL CD5 PYY ME2 CILK1 KIR2DL1 MMP13 UGDH
TBP UCHL3 CYP20A1 RTN4 KRT86 DCX GNAS CNTNAP1 RPL32 NTF4 NTSR1 SHH PIWIL1 CLEC2A MAPK8 SKP1 OGDH TUB FRY MPIG6B SIRT1 F9 GAD1 HFE CSF2
CASQ1 PRL ADSL NFKBIZ GLUD1 SEMA3A TAP1 BBOX1 TP63 GLRA2 TPO PDC PLCL1 PROS1 SHMT2 GSTT4 MUC1 TJP1 GJB1 GSTT1 PLAU HDAC9 MMP14 NID1 CYP7A1
CWC15 CCNB1 INF2 LSS CDX2 GLO1 PGD ALAD SGCA PDCL DGAT1 NPPA ADCY2 FUS FES AOC3 AXIN2 SHBG DNMT3B PPARA KARS1 PNMA2 ATP6AP1 MPI SERPINE1
LAMA2 CNTF TNFRSF11A SMAD4 CARTPT ING2 EIF4E HSD11B2 BTNL2 HGS ZNF135 MIB1 RPIA AGL GRM1 MYH7 SELP DCXR SERPINA2 NOG SELE SLC25A16 GML TIGD1 TPH1
VARS1 FBN2 GNL1 KRT81 SMAD2 GDF5 SYNM DET1 PGF DGAT2L6 UGT1A1 NBPF10 CXCL12 CD86 STX8 COASY TNNT1 OGT JMJD6 GSS KLHL2 EFNA5 EIF4G2 SYN1 COL7A1
CST3 IL10 DHX9 KCNA1 CDK4 PHF12 SUCLG2 PTCH1 CTRL FURIN PHGDH TNFRSF11B XDH RPS2 MLANA PI3 ATP2A1 SRA1 PIN1 KDR SLC25A3 HIF1A MAP1B ZBTB25 STX1A
EDNRA GPR152 GBA1 TCHH CLPB APEH LDLR NSG2 TMEM11 MRPL58 TREH EIF2AK3 CHRFAM7A MMP12 UBE2S BCL2 EPGN LPL MCAM SPAG1 GOLPH3 UGT1A9 MOGS MYL2 CDK2
NPTXR MLST8 PER2 NFE2L2 HPR WDFY2 WAS GRIA1 MLN CR1 SLC6A4 DMC1 SMPD1 MVB12A ATP5PO CSN3 TPR ING3 CMA1 GRM2 SAA1 RPS6KB1 STX2 POLG PACS2
ARHGEF1 DYSF IGFBP3 EIF3M SRPX2 UGT1A10 UGT1A8 UGT1A5 PGAM2 CREB1 ZFYVE1 CCKAR OCLN CD163 STAB2 NF2 MUC2 SH2D3A SLC17A5 HLA-B RAB17 PPP1R14A CASQ2 AMELY EEF2
MAPK3 TADA3 LPA PITX1 UGT1A7 SCCPDH YWHAQ HPD WT1 SUOX GLYATL1 INSR PGM1 SMARCA4 THBD PAX6 SRY SMARCA2 MYF5 CYP51A1 BCL2L11 AMELX EN1 POLR2A PROM1
RANBP2 PGRMC1 YIPF1 DCTN1 TMSB4X KRT1 BRCA2 UGT1A4 XPOT KHDRBS3 IL4 FGF7 TNNI1 EZR AMY2A DLL1 MAOA MAT1A CAV1 CANX SHKBP1 ALDOA HTN3 ELP1 OPRK1
IGF2 NOS1 CIRBP SPG7 IFNB1 ATF3 ADORA1 CAPNS1 CXCL10 NRL HLA-DMA TSHR P4HTM IFNA1 ISCA2 PPOX PSAT1 P4HB CHMP4B BACE1 LAMB2 B4GALNT2 PXN MOG TNFSF10
S100A9 PTEN H2AB1 CNTN2 H2AB2 PPT1 SCN2A SACS P2RX2 PRMT9 MYOT ENGASE MIOX NCR3 CDH5 AP2M1 PGAM1 ATM TLR2 NSA2 SEPTIN3 FGF4 FLNC DLK1 PSEN1
FASLG FAU CHMP4A SERPINB1 MET PRDX6 SORD BCKDHA LST1 EPB41 CAND2 NMS UBE2K GP2 TMPRSS2 CAMP TKT BPGM RTN4R CFTR GJA3 GRIN2B FUT2 IFITM5 POU5F1
MMP8 LPO SOX2 GCK CNOT2 LXN DHFR SCX MSH6 DIAPH3 MTERF1 HMOX2 CCN2 MYF6 PIP TRPV2 CTSH H2AC8 H2AC4 POLR3GL NFYA NCAN CARMIL1 ENO3 UCP3
CYP2C9 SLURP1 FGFR2 H2AC14 H2AC7 S100B H2AC12 BRD1 H2AJ ANPEP NME1-NME2 NDUFA5 RELN MACROH2A2 SLC5A7 GAA ERAS GLRX HMGB1 SCGB1A1 H2AC17 NFASC H2AZ2 PRDX5 SPTB
ING1 LATS1 H2AC11 TRPC7 ALDOB NME4 GNE AP1M2 SLC6A1 SLITRK1 CYLD GNAT3 PAF1 H2AX MON1A IDI1 SDC2 YJU2B MSN OGA ZNF77 MME CTTN BBX PTPRM
GPANK1 PDP1 MACROH2A1 CGA AGAP3 PPARGC1B RPS14 AHSG GRM5 NFYC GH1 FADS2 RPF1 HSPB8 NPHS1 GSK3B NDUFA1 ALDOC LMNA PSMB1 XPR1 TSKU MAPK14 MEPE NME3
KCNQ2 CYP2D7 MLLT1 TP53INP1 SCARB1 MYH11 GYPE GALE CFL2 EXOC7 SQLE HP THEM4 BRCA1 ENTPD4 LSR ROS1 KCNA2 TNFRSF1B FLAD1 PLEK UBA52 ERF ACRV1 SFTPB
MTHFR OTC IL31RA COL17A1 CDKN1C PTH2 CYP2D6 HHAT PTOV1 AQP1 EN2 UBE2H CKM METTL13 HSD3B1 LOXL1 TERT SDSL COBL PTGDS CXCL1 HLA-C HADH ADM HNF4A
C5AR1 RAB28 CA8 TOP3A NLRC3 FA2H XIAP ASL CA13 APAF1 EDF1 GHRH GATA6 HAND2 SIRT3 NUMA1 SLC26A2 ELL ENTPD5 ASRGL1 SLC10A3 MAOB FTO PDGFRA BSN
MYL1 DDC HTRA1 PMEL NCBP1 ACAA2 GREM2 CSPG5 SP9 EPHA4 TGFB3 MED25 KRT6A F7 ITM2B TES MTMR2 PNPT1 NPFF ZYX TECR LCK TOMM20 CD3E HOPX
DRD2 DIABLO CD36 SEPTIN6 KLF10 LCT PDE5A MYRF RPL14 PREP MAP9 PTHLH ABCG2 LIF PTPRZ1 SREBF1 LAMB3 MED12 GZMB PROX1 C1S QDPR NSF CAPN3 MECOM
OMD DAZL SETD2 WAC TNFRSF1A SERPINF2 HAUS6 CTNNB1 MFAP2 MEOX2 LCN1 DERA RPL10 NPEPPS CFD CCL3 PRF1 ACAA1 COX5A CAV3 SPTA1 CD59 PRX UCP1 FHL1
CORT NOCT GPT F12 TCEA1 FOXO1 UCN FAAH MMP10 FGFR1 TGFB2 PAX2 RPS18 SMARCA1 SS18L1 NEBL PRSS1 AMER1 KCNMA1 AGO4 BFSP1 NBPF8 GRIN2A DEFB1 SEPTIN11
TIA1 TFF3 ABAT CSNK2A1 PHB1 HEYL NEGR1 PER3 TACR2 LDHA SIRT2 GSAP UGT1A3 VILL HAND1 ASTN1 LORICRIN ADK CFH GLE1 SIRT4 EPCAM TOX2 SGCD ZNF224
MUSK RDX SEMA6C TPT1 CD19 LYVE1 MUC16 CCL4 CHRM3 STK38 CFL1 FH LAMP1 NUP133 UGT1A6 LTB ARFGEF2 RAC2 PIR CCR5 NMU MED28 PRSS3 NUP153 GAPDHS
AGRP MTSS1 SLC6A16 EPHX1 PCLAF RPL22 ARG2 MOCS2 MKI67 PTGER4 REL SPINK1 CADM1 PPBP KLF4 TNFSF13B ASPH CASK RPS18P12 AANAT FOLH1 SCARB2 SERPINB8 JUP OXT
INHA NSMCE2 SLC32A1 FAH PDHX AK1 FMOD THOP1 GZMM MND1 CYP4V2 RING1 FAM20C GGH CA9 SCG2 NCKAP1 LIM2 EIF6 DLD AGAP2 SEPTIN9 KRT10 CAMK2G APRT
ALYREF DTNA AASS HCN1 VPS4A SETD1A PIP4K2A MYL3 CNOT8 GDAP1 OLR1 SIRT6 DSE KCNN3 DPT NEFL SLC6A18 KNTC1 WAPL FEN1 OTX2 HNRNPDL AMH NFATC1 PEG10
ATP6V0B TGFBR2 SALL4 ALAS1 HEXA TGFBI AIRE ACKR5 EXO1 RUNX1T1 GLI1 ENO1 MLC1 TRPV4 PDZD4 SERPINH1 SUB1 GANC FST CSH1 EWSR1 LRRC4C SNORA29 LCN2 CCKBR
GPHN PTH2R DCT SIX1 GPR162 GJD2 PIDD1 FOXM1 PPBPP1 CALML3 COL3A1 CLPS CAST NUTM1 CSH2 PTH1R NXN ERN1 ELAVL3 HAMP NRCAM CACNA1S SLC6A9 DNM1L APCS
SEC24B SLC25A20 KRTAP11-1 CDH23 MEN1 PCSK6 RAB1A MSH2 CPB1 DDX47 CAPN1 DST BIN2 AURKAIP1 NFIX XYLB CA10 GPX2 SRF AGXT CKAP5 MYEF2 SIRT5 CPN1 HBP1
CLDN5 PLN HSPG2 SEPTIN2 HSPA8 DHRS2 CPB2 TNS1 OR10A4 ISYNA1 NUP214 ANKRD2 GYPA KRT15 GIPC1 TFDP3 ALDH2 HNRNPC HSPA9 TRPC6 MAFF SIRT7 ITGB1 HPX SLC5A5
CD80 RNF31 PTDSS1 FXN KAT7 SLC6A5 RFXANK FDX1 SLC5A8 GGN DNMT1 LIG3 TXNL4B CD40 PCSK7 PC LAMA3 SLC6A17 TNNT3 CXCR4 RHAG TGM2 LARP6 MYO10 PNOC
MYOZ1 CPA2 CLMP OPN1LW PLAGL2 CRY1 HM13 TAT UBR5 SRI PRG4 MYH1 DSTN EIF3G TAS2R38 SLN SCN9A AKAP13 ACP1 CLDN1 LHB A1BG POU5F1B IGF1R HNMT
AURKB SOCS2 GNS CRYBB1 ASIC3 ERG TBX1 AMPD1 MUC6 NUCLEOLIN PHF8 CD22 LRCH4 ARF1 PCDH15 NFIC ORM2 SLC6A12 GBE1 ADI1 TUBB FOXH1 CLDN7 MSRA ACTR2
MITF CHRD ZNF318 ALG11 NOD1 IFITM2 GRIK1 CTU2 LMAN1 ATE1 EDNRB CPSF4 TYRP1 GPT2 BSG PF4 FGF8 PAH ANXA2 KAT2B NEXN SIX2 CYGB TYMS SPRED1
NSL1 COIL CARS1 SEPTIN4 CLDN11 CSTB MINK1 RIPK4 PTPN3 NRP1 SMAD3 ID1 SDHD ESAM WDR20 CD63 LAMC2 BLOC1S6 ATIC KRT83 RPS13 HRH1 SLC6A13 TIPARP SLCO2B1
NTRK1 ZMYM6 MYH4 HLA-A SYK AMY1C AMY1B ABCC3 AMY1A CYP4A22 NDUFB9 CYP2A6 CD38 GATA4 EXTL3 ITPK1 RAB3D NFAT5 CD6 DKK1 RACK1 OAT PDS5B OGG1 PRDM14
MLYCD GALR1 CD7 ANOS1 THBS1 CD99 SNRNP40 POLL PPARGC1A SMAD7 SET RNMT NGLY1 AMT SFTPC LEPR CFB CX3CR1 THUMPD1 CHEK1 XPO1 ELP4 FGF5 MYD88 IGLL5
RPS8 HMGN1 PPEF1 KRTAP8-1 RBPJ SLC17A8 PPCS CCR2 CEP131 F5 SAMHD1 ATP6V0A2 TPX2 CTPS1 CA6 KEAP1 DDIT3 CYP26A1 MRC1 SLC25A17 XRCC1 UBIAD1 LCMT2 DYNLL1 PTPN1
IRS1 PAX8 RAG2 IRGC FKTN COMP MYO6 REXO2 EXT1 ETV3 KITLG LPP NOVA2 PGC ELP3 HPN ZNF347 CRY2 MVK TMEM131 RFK CXCL2 MEA1 ARHGDIA HCN2
KRTAP1-1 CELA3B SCGB1D1 ASAH1 SHC2 F11R WDR1 NAA10 KIT CXCL9 GSX1 CSN2 RARA DPEP1 PABPC1 ATG4C MALSU1 MLH1 AAAS CAV2 ZP1 SLC6A2 IQUB INTS11 DDX21
IFNA2 CSNK2B TUBA1C TYRO3 PTN HADHA FKBP4 ACSS2 TIMP3 PHF11 PIN4 MUC4 MAF BECN1 NOTCH4 SERPINA1 IREB2 WRNIP1 LEFTY1 FLCN CACNA1B WIPF2 TNFRSF4 STK10 NRG1
LDB3 MEFV ARSH CDKN1B TMOD3 FOXG1 TPRG1L CRYBB2 GRN SMO EGLN2 ETF1 PAPSS2 GRIA4 SULT2A1 HYLS1 S100A4 SGPL1 RPS6 UBAC1 BMP6 RAP2B SNRPA1 PTPN11 PIKFYVE
RAB1B ANGPT1 TAF8 SOS1 LIG4 UCP2 OMG AVPR2 CXCR3 KRTAP6-1 SAR1A KCNAB2 P2RX7 RPS3A VEGFC IL2RA ESPN ARF3 HAL PRSS21 GDF6 ACACB LALBA CX3CL1 HAGH
ENTPD1 BBS2 PPP1R27 PATL1 CSRNP2 CACNA1H MMS22L POLR2D THOC3 REP15 ANXA1 PIGG CALCOCO2 MAEA PRR7 MATN1 CHORDC1 DSG1 EIF4G1 ACAP3 NUP85 GRB2 NECTIN1 DDX4 FECH
MYCN ANKRD49 FAT1 CLU KCNK6 THUMPD2 PPME1 CUL1 ITGB3 SERTAD3 EIF3H GALC NPTX2 ITGA4 CCL20 ADAMTS2 MBD1 GCLC MIF GIN1 ANTXR2 CLNK UPRT CAPN2 BTK
BIN1 KCNC1 MAST4 RGL2 PHB2 CTNS JAG1 MORF4 MBL2 HDC NDUFB11 AMPD2 SELL IFNG MIXL1 PON2 PTGES CACNA1G BCAN TGM4 NALF2 YRDC DNAJB1 CLIP1 MDK
CNP ASXL1 ENG KCNQ3 DENND2B GH2 MBTPS1 LDHB VPS72 RGMB CHKA CRHR1 CELA1 TWNK RAB8A IGKV1-17 LMNB1 ARPC2 GNB1 STRA8 UMPS H3C3 LCAT SELENON H3C10
NRTN KCNC4 HMBS ZP4 VTA1 GADD45G TRPM5 EPHB3 MAN2C1 PPP2CA OR4F29 OXTR NR3C2 AGER RPL3 ZP2 NR1I2 FOXP3 OPA3 GP5 PLA2G2D MAPK6 H3C1 ACTC1 WFDC13
FHOD1 NFXL1 RAG1 PTPRD AOC2 TNMD SGCG MYC SLC25A1 VIT PHF23 SDHC CASR SLC16A4 MC4R SDHB TRPC3 LIPE MCAT GET4 STPG1 JADE1 ARG1 MMP20 SREBF2
SFTPD DYRK1A LDHC AKTIP JAK2 ABHD14A MFF PLA2G2A SLC6A14 AKR1A1 HBB UQCRFS1 NOD2 GJC1 FOXE3 SYNPR CHL1 EBF1 PRB3 FBLN5 PAX3 SOD1 NUTF2 GIP GZMK
SLC6A7 GANAB OXSM SHF RTP1 FLNB ACAT1 CUTA PGP HK2 RBMS1 TFAP2A SLC18A2 SEPTIN12 NDOR1 SLC7A4 LGALS7 SNAP23 ESCO2 EED ELOVL5 NOTCH3 ATP2C1 ITPR1 CCM2
ADRA1D FABP3 SOCS3 CCNA2 MYLK3 NAAA BCL6 MSX1 ROCK1 FEV UAP1 GPR176 FLII RPS11 RNASE2 RNF2 PRLH ITGA2B TTBK1 ABCC1 ASMT DNMT3L TMPRSS15 C12orf57 KRT9
SNN CYP1B1 HSF4 ITGAL SLC16A3 SDF2 SDCBP MRPS7 RCN1 H1-5 RHOA AIFM1 SCAMP1 F2RL1 HBD NMT1 VPS11 IRX2-DT IL1RN TNR HRH2 TCERG1 ITPR3 ABO SLC30A3
CD9 HAP1 RRM1 NEDD8 CAMK2B HCCAT5 ITGA6 UHRF1 UBC MYH9 CA5B BAD PTPRN2 RARS1 PATE1 CSRP3 SOX6 ATP6V0C CABIN1 COL4A1 DNMT3A JAZF1 LAMP2 C3 SPTBN1
NDUFS7 CRNN SOST RPL34 PTGIR MECP2 JAG2 TAS2R4 EMILIN1 DNAH9 COL2A1 NETO2 P2RX1 CBLIF PROK2 BIN3 GPD1 MAF1 MATN3 GDF15 NPAT ASPSCR1 ATR TAS1R1 AATF
SAG EIF4EBP1 PNP ATG12 CCR7 SLC6A15 WNT3A ATP5PF NOTCH2NLA SOX10 MBNL1 RDM1 IGFBP1 ZP3 FOXO4 SDC1 NOL3 NOTCH2 TEAD2 TRIM63 RPS27A OCM2 SFTPA1 PMVK MDM2
EHD2 CHMP3 RELA IMMT UBQLN2 ANK3 TNRC6A HCRTR1 CLOCK KRT222 SRRM1 INVS RECQL5 AGK BAIAP2 DERL1 MID2 CLASP1 UNK SCN1A EGR3 FBLN2 GMPS RPS5 NOX1
SNCB H3C6 CD40LG PPP3CA BMP1 C1R GCH1 WIPI1 CTSK PARG CCL21 OLIG2 ENPP1 CPA6 TWF2 ABCB6 STAT1 PHC2 EMC3 VDR SERPINB3 CENPE RER1 PGA3 PGA4
RYR3 PEBP1 SOCS5 FKBP1A ARSI FOXD3 ALDH5A1 EVL PSD TFAM LEMD3 CUL2 DAD1 PKD2L1 CLEC4D BMPR2 SLC1A3 ILK CD69 HSF1 CXXC5 EIF5 AGT CIC PLIN1
CRYGB ZC3H12D CA14 SULT1A1 TALDO1 PSPH CNR2 MAVS FGFR3 FICD ABCA1 CYP11B1 ECI1 RETN RGPD3 VAT1 GHR KCNQ1 UBB SYCP3 NLN ERCC4 LDHAL6A GYG1 AQP5
TNNI2 HIF3A XPC NBPF1 ZNF12 PTPN12 GP6 GCM2 OTOF KISS1R MCHR1 SEMA6A DMAC2L BUB1B SCN4A IL17A FCN3 AGA DNAJC16 SEH1L GC EML4 CTDSPL ING4 L1CAM
DVL1 PLIN2 ACER3 MRAP CPM TSN A4GALT TNFRSF14 CCND3 IFI30 HSD17B6 ATP6V0A1 NLRP2 PDX1 BLVRA ARHGEF16 COL10A1 DPP6 PCSK9 CDC25C TGFBR1 CYP2C19 NPB FCGR1A KCNJ11
OPN1MW2 ANLN SLC8A1 SEC13 FNTA CIAPIN1 CRYBA2 COX5B KNL1 RAD21 SLC6A20 GALR2 CORO1A CTBP2 GRHL1 SRSF1 ZNHIT2 EZH2 ATP2A2 RBM10 KCNA4 ACACA ERCC2 PSEN2 FAR1
AKR7A2 CSAD SMTN CDT1 SLC20A1 TMTC1 CETP LHPP HBE1 MRPL49 PGM2 TARDBP CDK7 OR10K1 TST CTNNA2 TRPC1 RAN DHH PLEKHB1 LIPC OPN1MW MKKS EFNB2 CEACAM1
SEMA3C CEL H2BC7 H2BC4 KRT17 FGF10 MTF1 AQP8 PTBP1 XRCC6 ISL1 KIF5B COCH DNAJC5 FOSL1 PDXK IPPK CDK6 MAT2A NSUN2 GRWD1 DCPS HDAC1 CFAP74 CTU1
NR1D1 PRC1 HPSE IGF2R NPY1R RS1 RANGAP1 NARS1 FZR1 CA7 PNMA1 ASIC5 CINP FANCB H2BC26 TBPL1 PTK7 H2BC18 TXLNG EPHA2 HES5 ACTN2 SEMG1 H2BC9 SRP54
HMX1 ABCB4 KRT16 CR2 H2BC5 PAICS NOTO RPS15A KCNA6 MKX SLC1A2 ARTN MRGPRD ATAD2 RPL18 CHST3 CD3D CD209 SLC45A2 PRPF40B ATL1 SECISBP2 HLA-DRB5 TOM1 H2BC1
AASDHPPT SLC25A42 GNA11 HLA-E BMP8B PDE4A SPSB1 KCNC3 PROP1 PCMT1 XRCC4 TAF3 MBTPS2 IL4I1 CD82 SELENOS FRK FIS1 KRT75 RPS15 PTS ETHE1 DCAF7 NLRP7 IGFBP5
AHCY ADGRV1 TNFSF11 PAK1 TAGLN SH2D3C CDH4 TXNDC9 PLD3 RALA PRAMEF20 HLCS SLCO1B3 CHGB DAXX SLC6A6 TUBB2A MCRIP2 DSC3 ANO1 ATP5F1E TBCD NDUFS4 CA5A SARNP
TLR3 AFF2 F2R MANF C11orf58 MMP11 MX1 CACNA1A RASA1 MUC7 MFN2 TACC3 TFPI PIK3C3 HMGB2 NAA50 RPL7 RGMA GNA15 EARS2 IGHV1-2 NOX4 HSPA1A STAG2 SMC3
SULT1E1 SHC3 HEY2 GALK1 SHD AP2S1 GCNT2 AMBN SIAE PLK1 RNGTT CHD4 TICAM2 KRTAP1-3 NUP98 RPS10 PNPLA2 EGR1 GPER1 TCF3 DLL4 CAMTA1 A2M ATG5 LSAMP
SLC36A3 RAPSN AK6 CYP4A11 ZNF436 S100A10 ERH CTH CA12 OPRPN IL1R1 MAD2L2 RNF6 CDC25A PLCH2 CEBPZ NPDC1 ACOT7 TSPAN16 SLC3A2 WNT1 POGK RAMP1 MEF2C FAM220A
CREBBP EEA1 PLVAP IWS1 TRIM9 OCM MARCKS USF2 SERPIND1 CASP6 LIPF SH3BP5 PPP4C MSMB APBB1 DNA2 MFGE8 TAS1R2 PSMG4 F10 MYO1B TPM4 ADSS2 PARK7 RPGR
SLC40A1 IFITM3 ZW10 CRYBA4 NHS ATRX MGAT1 DGAT2 TGS1 NTN1 GPR17 KIF11 AFG2A CFAP410 AGO2 TOB1 SLC5A4 FBP2 IDH3G MNT SULT4A1 PELO RCC2 ATF6 RPS12
ENTPD3 PGM3 NDRG1 RMND5A ZNF787 MYO1A HMGN5 OPA1 CTSG APLF SC5D HLA-G RHD MRPL3 MUL1 HES2 FADD VOPP1 MAN1B1 ICAM3 NACA SGTA ENPEP PSMD4 NR1H4
MAN2B1 GRM7 PSENEN P2RY2 SSR2 KCNC2 FBXL20 ANKK1 SDS CUTC HYI SIRPA MKS1 TFG MRO HSD17B1P1 ENDOG SLC25A18 DUOX1 XBP1 URI1 TK2 RPLP1 IL5 DPP8
ATP5MC3 LIPA COL6A1 CYP4F22 TRO SLC6A11 CDC14A HLA-DRB1 KRT27 IL18 FYN CLEC17A IMPA1 SEPTIN1 UNG CALU S100A6 ZMPSTE24 ERCC5 P2RX4 NPC1L1 ARHGAP1 MAPK1 GOT1L1 ABCC8
IDH3A ACLY CTNNBIP1 SERPINE2 HGF DMPK ARHGAP4 ADAR SP3 RAD54B GRIK4 ANG SRRM2 TRIOBP HBEGF BTC RFX1 PANX1 SIX3 GMDS MGAT5 MMAA EGR2 PFAS CD24
BPTF RIGI COPB2 LEFTY2 EIF4A3 BTF3 TRIP12 TMEM114 LINS1 LY96 SLC36A4 CD55 NCF4 SEC61A1 YBX1 LY75 HTR3B ABRA AACS PRR4 TUBGCP4 B3GAT2 FGF23 KIF1A GARS1
TKFC XRCC3 CAMTA2 ANXA6 KLK4 BIRC3 GCDH ADAMTS5 AURKA HDAC2 MICA CHMP6 TNFRSF25 KRTAP4-3 OR1D4 VPS8 MORN3 TAS2R39 PELI3 CNGB1 IL13 MMP25 EPM2A TRPV3 SBF1
GRIA3 PRIMA1 ERBB4 NAPA HEXD SNRNP27 FAM3B CALCRL IDH3B DSG2 RBBP4 HAVCR1 SQSTM1 ABCE1 BNIP3 GCNT4 LPCAT3 KLK7 DSC1 DNAH5 SPAG7 GYPC PISD TWIST1 HSFX2
HSFX1 DUOX2 STS MTO1 MARCKSL1 PIP5KL1 DHODH ACSM2A TRAF6 GLIPR2 COPS5 MT2A MSLN WDR55 CYP11B2 CLINT1 TCAP NMRK2 SLC10A2 MEGF6 DNAH14 DNAH12 TADA2A NAGS ANGPT2
POU4F1 KRT13 COG8 RHOB CPSF3 GHSR TACR3 EFNB1 ADGRL4 HTR2C PPL IAH1 CNTN3 RRM2 DYNC1H1 RLBP1 PPP3CB PCYT1A SDHAF2 TEKT2 LRRC25 SAMM50 ELF3 FRG2B AQP3
RERE RAI1 CTRC HTT CMAS HLA-DRB4 ARMC1 DNM1 ARF4 NGB CCL11 SNHG12 IHH MAP2K1 PPP3CC LRRC45 FFAR2 BMI1 SBF2 IDS TAPBP CHURC1 MAN1A1 LYPD1 GABRG2
UROD ENPP2 EMP2 CENPV GJB2 RPTOR PIK3CG REG1A OTUB2 MYBPH ADAMTS4 HCN4 CXCR2 ATXN3 DMRTA1 CIB1 TRIM25 PSMC3IP COX4I1 MSX2 CDON PTBP2 MYO1C TUBA4A DCC
SYNE1 ERBB3 GCNT1 SNCG GP1BA CD83 CASP7 TARP SIX4 LIG1 SERPINA6 PLAUR SLX4 RCAN1 KCNJ13 BMP2K PKN1 C1orf174 SELENOM GPC1 SLC49A4 PSTPIP1 ROCK1P1 ECI2 ARSA
JMY NT5C1A CCL5 UST CALCR FGA CLPX DPAGT1 NPPB CLDN3 RPS7 BIRC2 TAS2R30 ADGRL1 CDH11 PLOD1 OPRL1 SLC16A8 SYN3 TRIP10 OSTC ZNF44 EPHA7 ACOT13 RABAC1
MCM7 WEE1 ZBTB17 AARS1 IMPACT EFNA2 SLC50A1 GDF11 SOX17 SOX3 DYNLRB1 SLC2A2 STIM1 KLKB1 VEGFB SP140 NSD1 SPEN ENTPD8 DEFB4A RPL5 NODAL GRIA2 CLEC3B KRIT1
ARHGEF12 CNN1 BDKRB2 KRTCAP3 HAUS8 CCND2 NLRC4 SMOX MEF2A OPN4 SCG5 B4GALT6 FNDC3A PYM1 TRAPPC9 ELF5 CCR1 EOMES CBL MTRR EMD EIF2S1 CHDH CRX COL4A6
EBF2 EFEMP1 RNF34 RASSF1 SIX6 LEF1 SEMA3F HAT1 MARK1 UBE2V2 PLEC UPK3A PRAMEF12 HBG2 CLTC PSMB4 LCA10 MCF2 TNFRSF12A CACNB4 NLRP14 IGFBP2 TYW1 EMP1 CRYBB3
NR0B1 TFF2 PPIA LETM2 FABP9 BCO1 PPT2 SCGN MAGEE1 BANF2 MTHFD1L QARS DMBX1 TAS1R3 UXS1 KDM1A PDGFRB OTX1 GRPEL2 FYRD1 APC2 GRM4 DUT ODF2 MAP4K5
STAP2 MED15 CES1 TDP1 SV2A PNISR RNF112 ASPN HMGN2 PODN ELF2 CENPA LITAF FFAR3 RFC1 HSP90B1 HEBP1 URAD APLNR S100A1 KAT6A DPPA3 CYS1 SNTB1 VAX1
CAD TFCP2 FBRS ATP5MC2 MARK2 WARS1 GALM MBOAT2 GRIN2D WNT5A CD151 SSNA1 COL14A1 PCNT HSD17B12 TAS2R5 MYL9 C1QB HCCS PPP2CB ANXA4 NAIP ATP5MC1 CSHL1 ACP2
SULT1A3 KLHL17 HSD17B8 FRZB TXNRD1 WNT7A ZNF266 PLAAT5 SPTAN1 TMC6 USP2 OTUB1 DROSHA U2AF2 HNRNPA1 EDN3 MYOM1 KCNK2 BATF2 ARF5 CSTA UGCG UBE2N ZAN MAPK13
CD33 LGR5 SAXO6 COX8A GJC3 ILF3 ANXA7 SP8 SPINT1 ANKRD11 KRT35 IFI44L SSR1 CCN1 CD177 OR5AC2 RPL36 GDPGP1 KRTAP1-4 AIDA YKT6 DMP1 TCIRG1 ZNF629 ZNF763
FAM3A ZNF501 SUMO2 SSTR2 XPNPEP1 SYVN1 FKBP2 PRKDC LINC00207 MAP1LC3B PIP5K1C ELP2 KBTBD13 OR2D2 MYPN CFP CEPT1 SEPTIN14 GKN1 PALLD MSTO1 KCTD5 CNBP ZNF569 IDO1
TFE3 BMPR1A SUZ12 FAM131C BSCL2 EPHB4 WHAMM COX11 GTF2IRD1 DBT FXYD1 SLC6A3 STAR AMPH MIR21 MAN2A1 SBDS CD276 PRR9 SH3GL2 LGALS8 LTBP3 SLC35E2B NUDT5 USH1C
PRLR AIG1 AHNAK TMEM51 PHYH HES4 MAST2 KISS1 SOD3 LACTB CNOT1 PPID PIK3CA RAD54L TNXB TNXA CHPT1 SMTNL1 ACTN1 SPAST NBR1 TERF2 SLC6A8 VDAC1 RPL27
SLCO1B1 ATG7 FXYD5 PSMD3 KRT31 ASPA PSD4 RAB2A ENTPD2 KCNIP4 FKRP SUPT5H RORA CYP19A1 ABCC6 NLRP3 CXCL5 EPX PLS3 SMS FYB1 CXCL11 UTS2 YWHAB PICK1
LRRC38 RAB7A FIGLA NAP1L2 L3MBTL3 CCL17 TLE5 VEZF1 TRPC4 TMBIM4 ACOX1 XCL1 NR2F6 ADRB2 RBM27 ITGB2 GPAM RLN3 KRT3 CHRDL2 DSG3 FLVCR2 TRIM24 ERCC1 AKT2
EPHA5 CCL19 SLC12A3 GPC2 DCTN2 SRR SNRPA CCNDBP1 ING5 CDC34 CXCL13 LTBP2 PPP6C TRIAP1 LMNB2 GNAQ IRAK1 OLAH MYOC FABP4 DUSP1 PLTP ITGB4 CASS4 IL17C
NFU1 PPIF CACNA2D2 NUBPL PYGO1 GDF7 JPT1 ZNF335 KDM7A GNPDA1 KDM1B KRT71 RETSAT STIL SPTBN4 MCM2 YARS1 HACD1 SETDB1 FOXN1 BRPF1 MITD1 PARVA CDK11A ZFR
GART PPP5C PPP1CA NDC80 FSHR CPVL PHEX ITGA5 ACTBL2 TRHDE MYDGF FGF9 BMP3 SULT1A4 GPX3 ZAR1 DNASE2 TIMM17A DOHH BLOC1S4 FUCA1 ABCA3 LGI2 IFNA17 HVCN1
TCF4 ANKRD42 CDAN1 EEF1B2 CROCC CACNG2 ADORA2A KRT6B HMGCS1 QPCT DYNLT1 MAPK9 PNPO MRPS10 LARGE1 CHIT1 SOX5 FIG4 RUNX3 ZMYND10 ADAMTS3 DZIP1L BLVRB GALR3 SRSF2
ID2 PTER REEP5 BCL6B UBD MMRN1 MUC3A CBX5 SAC3D1 RBPJL MYLK2 IRAK4 ANGPTL6 LMBRD1 HELQ ESRRB ECEL1 POU2F3 SLC4A4 FOSB GRM8 NEO1 KIF15 EXOSC2 ACVR1B
MGMT SLC16A1 PGLS RPE OSCAR PRDM1 DNPH1 ABCG4 ACADS RNH1 GLP1R DGKQ GRIN2C GMNN AGMAT RPL13 ALPI NCOA1 RIMS2 QPRT MIER1 PIMREG IGBP1 STK11 PDLIM1
NPM1 EFEMP2 PLP1 DIAPH2 POLK LMAN2 ROCK2 EPO MTTP TSPAN7 CDC42EP5 M6PR SLIRP PLXNA4 CYB5R3 SMAD6 NXT1 HOXD13 HSD11B1 PDLIM7 ITGAD SEL1L TRIM32 CNDP2 TINF2
NDUFA12 BUB3 HDGFL1 TOMM40L FBXL15 TBCCD1 SAE1 PLCZ1 STIP1 NLRP12 CDNF PPP1CB RBP1 SLC30A1 MGLL UQCRB ZNF174 GAGE12F SPO11 SMN2 DCD DAB2 DUSP11 SNX9 MPRIP
